GSTP1P1 (glutathione S-transferase pi 1 pseudogene 1)
Homo sapiens, LncTarD

Positively regulated targets (1):
- HSP90AA1 (heat shock protein 90 alpha family class A member 1): Breast cancer, interact with protein, cell proliferation(+);; PMID 31892853
